# DEAF1 (DEAF1 transcription factor)

Organism: Homo sapiens
Source: ChEA3 tissue library, osteoblast
Content: genes co-expressed with the factor in samples of this tissue

Co-expressed genes (300):
TCEA2 HSD11B1L SPSB3 ZNF219 CMBL NME3 ING4 FUZ ABHD8 MED28 NOP53 GYPC DDB2 PLTP RPL13 TMEM205 HEXIM2 ZNF581 CERS4 WBP1 YBX3 FOXO4 NINJ1 BAX IRF3
TMEM42 TRIM69 ACOT8 TIMMDC1 TYSND1 KLC4 COQ8A BBC3 PHYHD1 IGBP1 MOB2 APOE STK16 AUP1 IFITM1 SNRPN H2BC12 GPX1 GSDMD MGARP SYNGR1 INO80B TEX264 FDXR GNB5
THOC6 NTPCR TM7SF2 RPL18A TPGS1 SLC68A1 LETMD1 H2BC12L APBA3 HCFC1R1 TAF8 TUSC2 TMEM216 CCNB1IP1 ABTB1 CD82 PDE6B FBXL15 NFKBIL1 RHOD RPL13A MPLKIP SLC15A3 MAF1 ZNF524
OCEL1 ERGIC3 DENND2A FBXO27 FAAP20 GMPR2 EPS8L2 MAP1LC3A CYBA AC018755.16 SPR USE1 SELENOO MPST RPS28 THAP3 RPL23AP42 COA5 IRF7 AIP RPS9 IP6K2 RPS15 ZNF358 MTERF4
NFKBIE HEXD UBXN1 PHPT1 PRKAB1 TCEAL1 ECSIT ANAPC16 PHLDB3 PNKD SNHG32 SDF2 EIF2D RPL36 OXLD1 NAT14 TTLL6 BEX3 NPW NUDT5 BOD1 TRAPPC5 PLCD3 PANK2 EBI3
NECAB3 H2BC5 UQCRFS1P1 SDR39U1 RPL15 H2AJ HLA-F C8orf82 HTRA2 ETNK2 RMND5B CIAO3 DNAJC4 CCDC106 PGLS HAUS7 TMUB2 UBTD1 CARHSP1 FBXO22 JAGN1 RPS26 EIF3G RPLP2 KPTN
MCRIP2 MRPL34 GDE1 TMEM219 RPS16 TJP3 CDKN2A TPT1 SIRT5 ATRAID WDR83 ISCU PLAAT4 ZNF205 RPP25L PSMB9 PEX5 AVPR1A RPLP1 MRPL41 PTOV1 MTUS2 NTHL1 MVB12A POLR2H
QTRT1 ABHD14A TRAPPC6A IFI35 PIH1D1 ECI1 H1-10 FBXO44 GAMT SNAPIN EIF4BP7 RPS8 MED29 PEX16 SYNGR2 CASP1 VAMP5 RPS11 DNAJC18 ZNF444 RPL21 RELB AFMID CLMN RNASEH2C
RPS29 FCGRT CAMLG STARD10 APOBEC3G BCO1 MPND FLT3LG A1BG RPL12 SHF H1-0 GPX4 UBE2L6 SCAND1 ENKD1 UBALD2 COX5B NDUFA3 RPL28 CUEDC2 AGPAT2 LYRM4 CLN3 MACROD1
RGL2 SLC71A3P KHDC1 AC241585.1 PSMB10 POLL RPS19 HYAL3 YPEL3 EMC3 PSMB8 TMEM38A RPL8 PTDSS2 HINFP XAB2 VRK3 CLNS1A SAMHD1 CYB5A SLC13A3 TMEM14C RPL13P12 PYCARD STXBP2
RPL10A IMP3 MTX1 ECH1 APOC1 RPS14 APOL3 BCAS4 DOC2A GALK1 SPRYD4 RPL27A IFI27 CNFN PSPN CICP27 HSD17B11 DDRGK1 SEPTIN1 ADAMTS7P4 ISG15 FAHD2B ZFYVE19 TIMM29 ISYNA1
ACYP2 H4C9 KCNIP3 RINL SLC38A9 NOA1 GPX1P1 RND2 TP53I3 EEF1D RGS14 TMEM35B GPANK1 C22orf39 OTP NDRG2 PIN1 RPL37A TMEM53 ANXA3 FTH1 LLGL2 TMEM116 GPS2 ETV7
